Relations of Homo sapiens MAP4K2 in curated interaction databases, through Pathway Commons

MAP4K2 interacts with ACAD9 (BioGRID) [PMID 32640226]; AP3B1 (BioGRID) [PMID 32640226]; AP3M1 (BioGRID) [PMID 32640226]; AURKB (BioGRID) [PMID 32640226]; BRIX1 (BioGRID) [PMID 32640226]; C11orf58 (BioGRID) [PMID 32640226]; C1orf35 (BioGRID) [PMID 32640226]; C7orf50 (BioGRID) [PMID 32640226]; C8orf33 (BioGRID) [PMID 32640226]; CDC37 (BioGRID) [PMID 33961781]; CDKL2 (IntAct/BioGRID) [PMID 32707033]; CHST14 (BioGRID) [PMID 32640226]; CIRBP (BioGRID) [PMID 32640226]; DDX41 (BioGRID) [PMID 32640226]; DDX47 (BioGRID) [PMID 32640226]; DEFB1 (IntAct/BioGRID) [PMID 21900206]; DIMT1 (BioGRID) [PMID 32640226]; DNA2 (BioGRID) [PMID 32640226]; DPYSL4 (BioGRID) [PMID 33961781]; FBL (BioGRID) [PMID 32640226]; G3BP1 (BioGRID) [PMID 32640226]; GABARAP (BioGRID) [PMID 32640226]; GABARAPL1 (BioGRID) [PMID 32640226]; GABARAPL2 (BioGRID) [PMID 32640226]; GRSF1 (BioGRID) [PMID 32640226].
MAP4K2 interacts with H1-0 (BioGRID) [PMID 32640226]; HMMR (BioGRID) [PMID 32640226]; HNRNPA1L2 (BioGRID) [PMID 32640226]; HNRNPA2B1 (IntAct/BioGRID) [PMID 21900206]; HSP90AA1 (BioGRID) [PMID 22939624]; HSP90AB1 (IntAct) [PMID 22939624]; JUN (IntAct) [PMID 25609649]; KIN (BioGRID) [PMID 32640226]; LATS1 (BioGRID) [PMID 32640226, 35027733]; LIN28B (BioGRID) [PMID 32640226]; LUZP1 (BioGRID) [PMID 32640226]; MAP2K4 (BioGRID) [PMID 9712898]; MAP3K1 (BIND/IntAct/BioGRID) [PMID 9712898, 11784851]; MAP3K11 (IntAct/BioGRID/HPRD) [PMID 11784851]; MAP4K3 (BioGRID) [PMID 32640226]; MAP4K5 (BioGRID) [PMID 32640226]; MCM3AP-AS1 (BioGRID) [PMID 21900206]; MPG (BioGRID) [PMID 32640226]; MRM3 (BioGRID) [PMID 32640226]; MRPL11 (BioGRID) [PMID 32640226]; MRPL14 (BioGRID) [PMID 32640226]; MRPL54 (BioGRID) [PMID 32640226]; NAA30 (BioGRID) [PMID 33961781]; NACAD (IntAct/BioGRID) [PMID 21900206]; NHP2 (BioGRID) [PMID 32640226].
MAP4K2 interacts with NKAP (BioGRID) [PMID 32640226]; PCMT1 (BioGRID) [PMID 32640226]; PDZD11 (BioGRID) [PMID 32640226]; PHF6 (BioGRID) [PMID 32640226]; PIP5K1A (BioGRID) [PMID 32640226]; PKM (IntAct) [PMID 24606918]; PLEKHA5 (BioGRID) [PMID 32640226]; POLR2C (BioGRID) [PMID 32640226]; POLR2H (BioGRID) [PMID 32640226]; POT1 (IntAct/BioGRID) [PMID 21044950]; PRDX4 (IntAct/BioGRID) [PMID 21900206]; PRKRA (BioGRID) [PMID 32640226]; PRPF31 (BioGRID) [PMID 32640226]; PRPF4 (BioGRID) [PMID 32640226]; PYM1 (BioGRID) [PMID 32640226]; RAB8A (BioGRID/HPRD) [PMID 8643544]; RBM3 (BioGRID) [PMID 32640226]; RBM4B (BioGRID) [PMID 32640226]; RCC2 (BioGRID) [PMID 32640226]; RNPS1 (BioGRID) [PMID 32640226]; RPL32 (BioGRID) [PMID 32640226]; RPL36 (BioGRID) [PMID 32640226]; RPP25L (BioGRID) [PMID 32640226]; RTF1 (BioGRID) [PMID 32640226]; RTRAF (BioGRID) [PMID 32640226].
MAP4K2 interacts with SDHB (BioGRID) [PMID 32640226]; SERPINA4 (IntAct/BioGRID) [PMID 21900206]; SF3B6 (BioGRID) [PMID 32640226]; SLC16A8 (BioGRID) [PMID 32640226]; SNRNP35 (IntAct/BioGRID) [PMID 21900206]; SNRPA1 (BioGRID) [PMID 32640226]; SNRPB2 (BioGRID) [PMID 32640226]; SNRPD2 (BioGRID) [PMID 32640226]; SNW1 (BioGRID) [PMID 32640226]; SPOUT1 (BioGRID) [PMID 32640226]; SRPK1 (IntAct/BioGRID) [PMID 32707033]; SRSF1 (BioGRID) [PMID 32640226]; SRSF2 (BioGRID) [PMID 32640226]; SRSF9 (BioGRID) [PMID 32640226]; STK3 (IntAct/BioGRID) [PMID 32707033]; STRN4 (BioGRID) [PMID 32640226]; TFAM (BioGRID) [PMID 32640226]; TFB1M (BioGRID) [PMID 32640226]; TRAF2 (BIND/BioGRID/HPRD) [PMID 9712898]; TRMT6 (BioGRID) [PMID 32640226]; XRCC6 (IntAct/BioGRID) [PMID 21900206]; ZC3HAV1 (BioGRID) [PMID 32640226]; ZGPAT (BioGRID) [PMID 32640226]; ZNF622 (BioGRID) [PMID 32640226].